Organism: Homo sapiens
Source: Probes & Drugs

Targets (6):
- APEX1 (apurinic/apyrimidinic endodeoxyribonuclease 1): biochemical pActivity 5.25
- POLB (DNA polymerase beta): biochemical pActivity 4.6
- MAPT (microtubule associated protein tau): biochemical pActivity 4.9
- ESR1 (estrogen receptor 1): biochemical pActivity 5.16
- TDP1 (tyrosyl-DNA phosphodiesterase 1): biochemical pActivity 4.85
- ESR2 (estrogen receptor 2): biochemical pActivity 4.9

Compound: WAY-323029
